# heparan sulfate proteoglycan metabolic process (GO:0030201)

Organism: Danio rerio
Source: FishEnrichr library GO Biological Process 2018
Set type: genes annotated to a Gene Ontology biological process

Genes (17):
b3gat3, csgalnact1a, csgalnact2, ext1a, ext1b, ext1c, ext2, extl3, glcea, hs2st1a, hs2st1b, hs6st1a, hs6st1b, hs6st2, hs6st3a, hs6st3b, uxs1
